# Rauwolscine

Organism: Homo sapiens
Source: DSigDB
Evidence: PubChem bioassay activity

Targets (5):
- HTR1D (5-hydroxytryptamine receptor 1D)
- HTR1E (5-hydroxytryptamine receptor 1E)
- AHR (aryl hydrocarbon receptor): AhR Potency (uM) 13.3332 uM; Potency 18.8336 uM
- HTR2B (5-hydroxytryptamine receptor 2B)
- HTR1B (5-hydroxytryptamine receptor 1B)
